Pathway: Prilocaine Action Pathway
Species: Homo sapiens
Database: PathWhiz, Enrichment Map gene sets
Identifier: PW000407

Genes (30):
ADRA1A ATP1A1 ATP1A2 ATP1A3 ATP1A4 ATP1B1 ATP1B2 ATP1B3 ATP1B4 CACNA1A CACNA2D2 CACNB1 CHRNA4 CHRNB2 DRD1 FXYD2 GRIN1 GRIN2A GRIN3A HTR1A KCND2 KCNIP2 OPRM1 PCSK2 POMC
SCN10A SCN1B SLC6A2 SLC6A3 SLC6A4
